Organism: Mus musculus
Source: miEAA, miRWalk GO mature

microRNAs (3):
mmu-miR-149-5p, mmu-let-7b-5p, mmu-miR-24-3p

microRNA set: GO0006857 oligopeptide transport
